Kinase: FER (FER tyrosine kinase)
Organism: Homo sapiens
Source: KEA3, PhosD.All library
Content: substrates predicted by PhosD

Predicted substrates (171):
FLT1, TNS4, CD2AP, ABL2, TNK2, STAT6, MAK, MAPK3, PLCG1, FGD1, SYK, NR2C2, SOCS7, DNM2, ROCK1, GSK3A, PHLPP2, GRB2, NR3C1, MAPK9, WASL, NFKB1, CDK6, SH3PXD2A, STAT4,
SOCS6, CDK1, RUNX1, GSK3B, FYN, RAF1, SHANK2, PIK3R1, MAPK1, PAK1, ABI1, ABL1, EPHA5, MTOR, SH2D1A, PTK6, IGF1R, PIK3R2, YES1, SHC3, HSH2D, CRK, RNASEL, NR4A1, RELA,
MPP3, STAT5B, RET, PRKCA, DNM1, SHE, NR3C2, ERBB2, JAK3, SGK1, NR2C1, STAT1, SH2D2A, MYLK, GRAP2, S100P, KIF1A, GATA2, RPS6KA5, FGFR1, SHB, CTTN, TP53, IRAK1, PAK2,
CDK5, NLK, CDK9, NR0B1, VAV1, VAV2, IKBKB, SCYL3, STAP2, MET, ASAP1, EZR, PTK2B, CAPN1, PRKDC, FGR, MAP3K7, BMX, CDK7, REPS2, NF2, LATS2, BLNK, STAT3, AR,
PRKCD, WAS, BTK, SH2D1B, HCK, DAPK3, NR5A1, SHC1, PAK6, AKT1, HIPK3, SPTA1, STAT5A, MAPK8, PTPN11, SRI, FGFR3, RUNX2, RDX, IRS1, SH2D3C, PLCG2, PDGFRB, RASA1, GTF2H1,
ESR1, INPPL1, IKBKE, EIF2AK2, STAP1, REL, GRB7, MSN, LCK, PTK2, PDGFRA, TNS1, ASAP2, ALK, DLG1, FER, APPL1, STAT2, BLK, FGFR2, EFCAB6, ERBB3, FGFR4, EGFR, PIK3R3,
EPHA3, PLCB3, GATA1, JAK2, SRC, JAK1, TJP1, VAV3, NR0B2, CAPNS1, MAP3K13, SHC4, RIPK2, GAK, MAPK10, LYN, FES, PRKCB, PGR, TRIP10, MATK
